vacuolar proton-transporting V-type ATPase complex assembly
Mus musculus, Gene Ontology annotations

The aggregation, arrangement and bonding together of a vacuolar proton-transporting V-type ATPase complex, proton-transporting two-sector ATPase complex that couples ATP hydrolysis to the transport of protons across the vacuolar membrane.

Identifier: GO:0070072
Parent terms: is a proton-transporting V-type ATPase complex assembly
Aspect: biological process
Evidence codes: IBA biological aspect of ancestor; IEA electronic annotation; ISO sequence orthology; ISS sequence or structural similarity

Genes annotated directly (8):
- Dmxl2 (Dmx-like 2): involved in, IBA
- Vma22 (vacuolar ATPase assembly factor VMA22): involved in, IEA
- Dmxl1 (Dmx-like 1): involved in, IBA
- Vma12 (vacuolar ATPase assembly factor VMA12): involved in, IEA
- Vma21 (VMA21 vacuolar H+-ATPase homolog (S. cerevisiae)): involved in, IEA; IBA; ISO
- Tm9sf4 (transmembrane 9 superfamily member 4): involved in, IEA; ISO
- Atp6v1b1 (ATPase, H+ transporting, lysosomal V1 subunit B1): involved in, ISS; IEA; ISO
- Aldob (aldolase B, fructose-bisphosphate): involved in, IEA; ISO
